# CPEB2

Organism: Homo sapiens
Source: miEAA, miRTarBase mature

microRNAs (44):
- hsa-miR-103a-3p
- hsa-miR-122b-5p
- hsa-miR-1237-3p
- hsa-miR-1248
- hsa-miR-1277-5p
- hsa-miR-142-3p
- hsa-miR-15a-5p
- hsa-miR-15b-5p
- hsa-miR-16-5p
- hsa-miR-190a-3p
- hsa-miR-195-5p
- hsa-miR-208a-3p
- hsa-miR-208b-3p
- hsa-miR-210-3p
- hsa-miR-26a-5p
- hsa-miR-3163
- hsa-miR-32-5p
- hsa-miR-335-5p
- hsa-miR-33a-3p
- hsa-miR-3692-3p
- hsa-miR-374b-3p
- hsa-miR-3908
- hsa-miR-3942-5p
- hsa-miR-410-3p
- hsa-miR-4282
- hsa-miR-4643
- hsa-miR-466
- hsa-miR-4703-5p
- hsa-miR-4716-5p
- hsa-miR-4719
- hsa-miR-4731-3p
- hsa-miR-4766-3p
- hsa-miR-4789-3p
- hsa-miR-4789-5p
- hsa-miR-4801
- hsa-miR-5011-5p
- hsa-miR-548c-3p
- hsa-miR-6757-3p
- hsa-miR-6868-3p
- hsa-miR-7-1-3p
- hsa-miR-7-2-3p
- hsa-miR-92a-3p
- hsa-miR-92b-3p
- hsa-miR-95-5p
